Organism: Homo sapiens
Source: Enrichr library Rummagene signatures
Set type: gene sets mined from supplementary tables of open-access papers
Resource: https://rummagene.com/

Labelled up (25):
IRF7, TXNIP, INKA2, STK31, CCNG2, KIF1B, GADD45B, KLF10, RSRP1, BCL6, PNPLA8, MT1X, ID1, TAF9, CCN2, MT2A, ZBTB1, APOLD1, KLF6, KLHL24, BTG1, CLK1, PCMTD1, PHLDA1, SAT1

Set: PMC2268685-1471-2121-9-6.nxml--Up-Regulated Genes
Study: PMC2268685
